# alpha9-beta1 integrin-ADAM8 complex

Organism: Homo sapiens
Source: Gene Ontology annotations
Aspect: cellular component
Evidence codes: IEA electronic annotation; ISS sequence or structural similarity

A protein complex that consists of an alpha9-beta1 integrin complex bound to the transmembrane metallopeptidase ADAM8.

Genes annotated directly (2):
- ADAM8 (ADAM metallopeptidase domain 8): part of, ISS
- ITGB1 (integrin subunit beta 1): part of, IEA

Identifier: GO:0071133
Parent terms: is a plasma membrane protein complex
